# AndrogenReceptor

Organism: Mus musculus
Source: NetPath, Enrichment Map gene sets
Note: members projected from human orthologs

Genes (7):
- Creb1 (cAMP responsive element binding protein 1)
- Akt1 (Akt serine/threonine kinase 1)
- Ptk2 (PTK2 protein tyrosine kinase 2)
- Ar (androgen receptor)
- Pik3r1 (phosphoinositide-3-kinase regulatory subunit 1)
- Hdac1 (histone deacetylase 1)
- Hspb1 (heat shock protein family B (small) member 1)
